# CELECOXIB

Organism: Homo sapiens
Source: DGIdb

Targets (65):
- ABL1 (ABL proto-oncogene 1, non-receptor tyrosine kinase): NCI
- ALOX12 (arachidonate 12-lipoxygenase, 12S type): PharmGKB
- APC (APC regulator of Wnt signaling pathway): JAX-CKB
- AR (androgen receptor): DTC
- ATP2A1 (ATPase sarcoplasmic/endoplasmic reticulum Ca2+ transporting 1): PharmGKB
- ATP2A2 (ATPase sarcoplasmic/endoplasmic reticulum Ca2+ transporting 2): PharmGKB
- ATP2A3 (ATPase sarcoplasmic/endoplasmic reticulum Ca2+ transporting 3): PharmGKB
- BCAR1 (BCAR1 scaffold protein, Cas family member): PharmGKB
- BGLAP (bone gamma-carboxyglutamate protein): NCI
- BRAF (B-Raf proto-oncogene, serine/threonine kinase): JAX-CKB
- CA12 (carbonic anhydrase 12): PharmGKB
- CA9 (carbonic anhydrase 9): PharmGKB
- CACNA1A (calcium voltage-gated channel subunit alpha1 A): PharmGKB
- CACNA1B (calcium voltage-gated channel subunit alpha1 B): PharmGKB
- CACNA1C (calcium voltage-gated channel subunit alpha1 C): PharmGKB
- CACNA1D (calcium voltage-gated channel subunit alpha1 D): PharmGKB
- CACNA1E (calcium voltage-gated channel subunit alpha1 E): PharmGKB
- CACNA1F (calcium voltage-gated channel subunit alpha1 F): PharmGKB
- CACNA1G (calcium voltage-gated channel subunit alpha1 G): PharmGKB
- CACNA1H (calcium voltage-gated channel subunit alpha1 H): PharmGKB
- CACNA1I (calcium voltage-gated channel subunit alpha1 I): PharmGKB
- CACNA1S (calcium voltage-gated channel subunit alpha1 S): PharmGKB
- CACNA2D1 (calcium voltage-gated channel auxiliary subunit alpha2delta 1): PharmGKB
- CACNA2D2 (calcium voltage-gated channel auxiliary subunit alpha2delta 2): PharmGKB
- CACNA2D3 (calcium voltage-gated channel auxiliary subunit alpha2delta 3): PharmGKB
- CACNA2D4 (calcium voltage-gated channel auxiliary subunit alpha2delta 4): PharmGKB
- CACNB1 (calcium voltage-gated channel auxiliary subunit beta 1): PharmGKB
- CACNB2 (calcium voltage-gated channel auxiliary subunit beta 2): PharmGKB
- CACNB3 (calcium voltage-gated channel auxiliary subunit beta 3): PharmGKB
- CACNB4 (calcium voltage-gated channel auxiliary subunit beta 4): PharmGKB
- CASP3 (caspase 3): PharmGKB
- CASP9 (caspase 9): PharmGKB
- CDKN1A (cyclin dependent kinase inhibitor 1A): PharmGKB
- CDKN1B (cyclin dependent kinase inhibitor 1B): PharmGKB
- COL18A1 (collagen type XVIII alpha 1 chain): NCI
- CTNNB1 (catenin beta 1): PharmGKB
- CYP2C9 (cytochrome P450 family 2 subfamily C member 9): FDA
- CYP3A4 (cytochrome P450 family 3 subfamily A member 4): DTC, PharmGKB
- CYP3A5 (cytochrome P450 family 3 subfamily A member 5): PharmGKB
- DDIT3 (DNA damage inducible transcript 3): NCI, PharmGKB
- EDN1 (endothelin 1): NCI
- GHRL (ghrelin and obestatin prepropeptide): NCI
- HSPA4 (heat shock protein family A (Hsp70) member 4): NCI
- IGFBP3 (insulin like growth factor binding protein 3): PharmGKB
- IL23R (interleukin 23 receptor): PharmGKB
- KCNQ1 (potassium voltage-gated channel subfamily Q member 1): PharmGKB
- KCNQ2 (potassium voltage-gated channel subfamily Q member 2): PharmGKB
- KCNQ3 (potassium voltage-gated channel subfamily Q member 3): PharmGKB
- KCNQ4 (potassium voltage-gated channel subfamily Q member 4): PharmGKB
- KCNQ5 (potassium voltage-gated channel subfamily Q member 5): PharmGKB
- MMP9 (matrix metallopeptidase 9): PharmGKB
- MT-CO2 (mitochondrially encoded cytochrome c oxidase II): DTC
- NFE2L2 (NFE2 like bZIP transcription factor 2): DTC
- PDK1 (pyruvate dehydrogenase kinase 1): PharmGKB
- PDPK1 (3-phosphoinositide dependent protein kinase 1): NCI
- PIK3CA (phosphatidylinositol-4,5-bisphosphate 3-kinase catalytic subunit alpha): CIViC, JAX-CKB
- PLAU (plasminogen activator, urokinase): NCI
- PPARG (peroxisome proliferator activated receptor gamma): PharmGKB
- PTGER4 (prostaglandin E receptor 4): PharmGKB
- PTGES (prostaglandin E synthase): DTC, PharmGKB
- PTGS1 (prostaglandin-endoperoxide synthase 1): inhibitor; GuideToPharmacology, PharmGKB
- PTGS2 (prostaglandin-endoperoxide synthase 2): inhibitor; ChEMBL, GuideToPharmacology, MyCancerGenomeClinicalTrial, TTD, TdgClinicalTrial
- RORC (RAR related orphan receptor C): DTC
- STAT3 (signal transducer and activator of transcription 3): DTC
- VEGFA (vascular endothelial growth factor A): PharmGKB
